GO term: tetrahydrofolate interconversion
Species: Rattus norvegicus
Database: Gene Ontology annotations
Description: The chemical reactions and pathways by which one-carbon (C1) units are transferred between tetrahydrofolate molecules, to synthesize other tetrahydrofolate molecules.
Identifier: GO:0035999
Synonyms: folate cycle; folate transformations
Parent terms: is a one-carbon metabolic process; is a tetrahydrofolate biosynthetic process
Aspect: biological process
Evidence codes: IBA biological aspect of ancestor; IDA direct assay; IEA electronic annotation; ISO sequence orthology; ISS sequence or structural similarity

Genes annotated directly (5):
- Sardh (sarcosine dehydrogenase): involved in, IDA PMID:6163778
- Mthfd2l (methylenetetrahydrofolate dehydrogenase (NADP+ dependent) 2-like): involved in, IDA PMID:21163947; IBA; IEA
- Mthfd1 (methylenetetrahydrofolate dehydrogenase, cyclohydrolase and formyltetrahydrofolate synthetase 1): involved in, ISS; IBA; IEA; ISO
- Mthfd1-ps1 (methylenetetrahydrofolate dehydrogenase, cyclohydrolase and formyltetrahydrofolate synthetase 1, pseudogene 1): involved in, ISS; IBA; IEA; ISO
- Dmgdh (dimethylglycine dehydrogenase): involved in, IDA PMID:6163778

Genes annotated directly: involved in, ISO (5):
Dhfr, Mthfd1l, Tyms, Aldh1l1, Mthfs

Genes annotated directly: involved in, IEA; ISO (4):
- Mthfd2 (methylenetetrahydrofolate dehydrogenase (NADP+ dependent) 2, methenyltetrahydrofolate cyclohydrolase)
- Mthfr (methylenetetrahydrofolate reductase)
- Shmt1 (serine hydroxymethyltransferase 1)
- Shmt2 (serine hydroxymethyltransferase 2)
